# Ileostomy status

Organism: Homo sapiens
Source: Enrichr library PheWeb 2019
Set type: genes mapped to variants associated with a trait
Resource: http://pheweb.sph.umich.edu/

Genes (17):
FOXG1, GORAB, PDE10A, TGM1, CFAP299, NEDD4L, COL4A1, SLC2A1, LHFPL1, DHX40, PLPPR1, AGTPBP1, PGRMC2, MED13L, TCF7L1, RP11-94B19.4, CAMKK2
